# F2RL1

Organism: Homo sapiens
Source: miEAA, miRTarBase mature

microRNAs (85):
hsa-miR-6506-5p hsa-miR-17-5p hsa-miR-466 hsa-miR-373-3p hsa-miR-5011-5p hsa-miR-520b-3p hsa-miR-3941 hsa-miR-4672 hsa-miR-302a-3p hsa-miR-186-3p hsa-miR-5581-5p hsa-miR-6894-3p hsa-miR-6813-3p hsa-miR-526b-3p hsa-miR-5089-5p hsa-miR-150-5p hsa-miR-302d-3p hsa-miR-302b-3p hsa-miR-1-3p hsa-miR-1304-3p hsa-miR-106b-5p hsa-miR-301a-3p hsa-miR-130a-3p hsa-miR-6790-3p hsa-miR-3652
hsa-miR-5589-5p hsa-miR-6501-5p hsa-miR-122-5p hsa-miR-6878-3p hsa-miR-640 hsa-miR-372-3p hsa-miR-3135b hsa-miR-106a-5p hsa-miR-302c-3p hsa-miR-302e hsa-miR-520e-3p hsa-miR-511-3p hsa-miR-130b-3p hsa-miR-519d-3p hsa-miR-603 hsa-miR-4495 hsa-miR-6778-3p hsa-miR-190a-3p hsa-miR-93-5p hsa-miR-301b-3p hsa-miR-6744-3p hsa-miR-20b-5p hsa-miR-223-5p hsa-miR-4763-5p hsa-miR-6747-3p
hsa-miR-512-3p hsa-miR-520h hsa-miR-942-5p hsa-miR-4731-5p hsa-miR-1266-3p hsa-miR-8485 hsa-miR-212-5p hsa-miR-619-5p hsa-miR-205-3p hsa-miR-483-3p hsa-miR-4757-5p hsa-miR-504-3p hsa-miR-4297 hsa-miR-4768-5p hsa-miR-6514-3p hsa-miR-6833-3p hsa-miR-6821-3p hsa-miR-6873-3p hsa-miR-1277-5p hsa-miR-520g-3p hsa-miR-520a-3p hsa-miR-744-3p hsa-miR-520c-3p hsa-miR-3666 hsa-miR-520d-3p
hsa-miR-454-3p hsa-miR-410-3p hsa-miR-4423-5p hsa-miR-4295 hsa-miR-362-3p hsa-miR-367-5p hsa-miR-20a-5p hsa-miR-1224-3p hsa-miR-4430 hsa-miR-329-3p
